GO term: immunoglobulin heavy chain V-D-J recombination
Species: Canis lupus familiaris
Database: Gene Ontology annotations
Description: The process in which immunoglobulin heavy chain V, D, and J gene segments are recombined within a single locus utilizing the conserved heptamer and nonomer recombination signal sequences (RSS).
Identifier: GO:0071707
Synonyms: immunoglobulin V-D-J joining
Parent terms: is a immunoglobulin V(D)J recombination
Aspect: biological process
Evidence codes: IEA electronic annotation

Genes annotated directly (2):
- SMC2 (structural maintenance of chromosomes 2): involved in, IEA
- YY1 (YY1 transcription factor): involved in, IEA
